Phenotype: Abnormal activity of mitochondrial respiratory chain
Species: Homo sapiens
Database: Human Phenotype Ontology gene annotations
Description: An increased or decreased activity of the mitochondrial respiratory chain.
Identifier: HP:0011922
Parent terms: is a Abnormality of mitochondrial metabolism
Child terms with annotated genes: Decreased activity of mitochondrial respiratory chain (154)

Genes in whose patients this phenotype was looked for and not seen (4):
- AFG3L2 (AFG3 like matrix AAA peptidase subunit 2): spinocerebellar ataxia type 28 (OMIM:610246, 0/4)
- CDK5 (cyclin dependent kinase 5): lissencephaly 7 with cerebellar hypoplasia (OMIM:616342, 0/10)
- HACD1 (3-hydroxyacyl-CoA dehydratase 1): congenital myopathy 11 (OMIM:619967, 0/1)
- NAXE (NAD(P)HX epimerase): encephalopathy, progressive, early-onset, with brain edema and/or leukoencephalopathy, 1 (OMIM:617186, 0/5)

Further genes annotated to more specific terms (154):
AARS2, ACAD9, AGK, AHDC1, AIFM1, ATP5F1A, ATP5F1D, ATP5F1E, ATPAF2, BCS1L, BOLA3, C1QBP, CARS2, CHCHD10, COA3, COA5, COA6, COA8, COQ4, COX16, COX18, COX20, COX4I1, COX5A, COX6A2,
COXFA4, CRLS1, CYC1, DGUOK, DNM1L, EARS2, ELAC2, FBXL4, FDX2, FDXR, FLAD1, FLVCR1, FOXRED1, GATC, GFER, GFM1, GFM2, GTPBP3, GUK1, IARS2, IBA57, ISCA2, ISCU, KARS1, LRPPRC,
LYRM7, MECR, MGME1, MIEF2, MPV17, MRM2, MRPL12, MRPL39, MRPS14, MRPS16, MRPS22, MRPS23, MRPS25, MT-ND1, MT-ND2, MT-ND3, MT-TE, MT-TL1, MTFMT, MTO1, MTRFR, NARS2, NAXD, NDUFA1, NDUFA10,
NDUFA11, NDUFA12, NDUFA13, NDUFA2, NDUFA6, NDUFA8, NDUFA9, NDUFAF1, NDUFAF2, NDUFAF3, NDUFAF4, NDUFAF5, NDUFAF6, NDUFAF8, NDUFB10, NDUFB11, NDUFB3, NDUFB7, NDUFB8, NDUFB9, NDUFC2, NDUFS1, NDUFS2, NDUFS3, NDUFS4,
NDUFS6, NDUFS7, NDUFS8, NDUFV1, NDUFV2, NFS1, NFU1, NSUN3, NUBPL, OPA1, PET100, PET117, POLG, PTCD3, PTPMT1, PUS1, QRSL1, RARS2, RCC1, RRM2B, SCN4A, SCO2, SDHA, SDHB, SDHD,
SFXN4, SLC25A10, SLC25A26, SLC25A4, SLC39A8, SUCLA2, SUCLG1, TAMM41, TEFM, TIMM22, TIMM50, TIMMDC1, TK2, TMEM126B, TMEM70, TRIT1, TRMT10C, TRMT5, TRMU, TSFM, TTC19, TXN2, UQCC2, UQCC3, UQCRB,
UQCRH, UQCRQ, VARS2, YARS2
